Ganoderma lucidum: curated Gene Ontology annotations
Source: UniProt-GOA
Evidence codes: IDA direct assay; ISS sequence or structural similarity

defense response to fungus (biological process, GO:0050832)
- P86922 (Lectin): involved in, IDA PMID:21728991
- P84995 (Ganodermin): involved in, IDA PMID:16039755

positive regulation of erythrocyte aggregation (biological process, GO:0034120)
- P86922: involved in, IDA PMID:21728991

(2E,6E)-farnesyl diphosphate synthase activity (molecular function, GO:0004337)
- FPS (Farnesyl pyrophosphate synthase): enables, ISS

dimethylallyltranstransferase activity (molecular function, GO:0004161)
- FPS: enables, ISS

diphosphomevalonate decarboxylase activity (molecular function, GO:0004163)
- MVD (Diphosphomevalonate decarboxylase): enables, ISS

hydroxymethylglutaryl-CoA synthase activity (molecular function, GO:0004421)
- HMGS (Hydroxymethylglutaryl-CoA synthase): enables, ISS

lanosterol synthase activity (molecular function, GO:0000250)
- LS (Lanosterol synthase): enables, ISS

peptidase inhibitor activity (molecular function, GO:0030414)
- P84995: NOT enables, IDA PMID:16039755

ribonuclease inhibitor activity (molecular function, GO:0008428)
- P84995: NOT enables, IDA PMID:16039755

endoplasmic reticulum membrane (cellular component, GO:0005789)
- LS: located in, ISS
- B2KX91 (3-hydroxy-3-methylglutaryl-coenzyme A reductase): located in, ISS

extracellular region (cellular component, GO:0005576)
- hyd1 (Class I hydrophobin 1): located in, ISS

lipid droplet (cellular component, GO:0005811)
- LS: located in, ISS
